# protein modification process

Organism: Danio rerio
Source: Gene Ontology annotations
Aspect: biological process
Further genes annotated only to more specific terms: 477
Evidence codes: ISS sequence or structural similarity

The covalent alteration of one or more amino acids occurring in proteins, peptides and nascent polypeptides (co-translational, post-translational modifications). Includes the modification of charged tRNAs that are destined to occur in a protein (pre-translation modification).

Genes annotated directly (1):
- ntaq1 (N-terminal glutamine amidase 1): involved in, ISS

Identifier: GO:0036211
Synonyms: cellular protein modification process; process resulting in protein modification; protein modification
Parent terms: is a protein metabolic process; is a macromolecule modification
Child terms with annotated genes: protein phosphorylation (17); protein dephosphorylation (2); protein lipidation (14); protein deglycosylation (4); protein alkylation (6); protein dealkylation (1); protein nitrosylation (1); protein histidyl modification to diphthamide (4); protein hydroxylation (2); protein oxidation (4); protein nucleotidylation (1); peptidyl-arginine modification (1); peptidyl-glutamic acid modification (5); peptidyl-glycine modification (2); peptidyl-lysine modification (36); peptidyl-methionine modification (1); protein-FAD linkage (1); protein prenylation (1); N-terminal protein amino acid modification (6); protein deacylation (5); protein acylation (21); post-translational protein modification (398); protein de-ADP-ribosylation (2); protein deglutathionylation (1)
